Organism: Candida tropicalis MYA-3404
Source: Gene Ontology annotations
Aspect: cellular component
Evidence codes: IEA electronic annotation

Genes annotated directly (3):
- MYO1: part of, IEA
- MYO2: part of, IEA
- MYO5: part of, IEA

GO term: myosin complex
A protein complex, formed of one or more myosin heavy chains plus associated light chains and other proteins, that functions as a molecular motor; uses the energy of ATP hydrolysis to move actin filaments or to move vesicles or other cargo on fixed actin filaments; has magnesium-ATPase activity and binds actin. Myosin classes are distinguished based on sequence features of the motor, or head, domain, but also have distinct tail regions that are believed to bind specific cargoes.
Identifier: GO:0016459
Parent terms: is a protein-containing complex; part of actin cytoskeleton
